Organism: Candidozyma auris
Source: Gene Ontology annotations
Aspect: biological process
Evidence codes: IEA electronic annotation

Genes annotated directly (1):
- B9J08_002838: acts upstream of or within, IEA

Further genes annotated to more specific terms (2):
ELM1 B9J08_002611

GO term: establishment of bipolar cell polarity
The specification and formation of bipolar intracellular organization or cell growth patterns. Bipolar organization is the organization that is a mirror image along an axis from a plane.
Identifier: GO:0061171
Parent terms: is a establishment of cell polarity
Child terms with annotated genes: cell growth mode switching, monopolar to bipolar (2)
